Phenotype: increased long bone epiphyseal plate size
Species: Mus musculus
Database: Mouse Genome Informatics, Mammalian Phenotype annotations of single-gene genotypes
Description: greater than the normal size of the cartilaginous center of ossification located at one or both ends of bones between the epiphysis (end) and the diaphysis (shaft) of long bones; longitudinal growth of the bone occurs at the plate during development in children and juveniles
Identifier: MP:0006398
Synonyms: enlarged long bone epiphyseal plate; expanded long bone epiphyseal plate
Parent terms: is a abnormal long bone epiphyseal plate morphology

Genes whose perturbation gives this phenotype (30):
- Cav1 (caveolin 1, caveolae protein): Cav1<tm1Mls>/Cav1<tm1Mls> PMID:16995819
- Cbs (cystathionine beta-synthase): Cbs<tm1Unc>/Cbs<tm1Unc> PMID:15622513
- Thra (thyroid hormone receptor alpha): Thra<tm2Jas>/Thra<tm2Jas> PMID:17327419; Thra<tm1Syc>/Thra<+> PMID:24914936
- Slc4a4 (solute carrier family 4 (anion exchanger), member 4): Slc4a4<tm1.1Slin>/Slc4a4<tm1.1Slin> PMID:21228764
- Tcirg1 (T cell, immune regulator 1, ATPase, H+ transporting, lysosomal V0 protein A3): Tcirg1<oc>/Tcirg1<oc> PMID:3976544
- Tnfrsf11a (tumor necrosis factor receptor superfamily, member 11a, NFKB activator): Tnfrsf11a<del8>/Tnfrsf11a<del8> PMID:15355564; Tnfrsf11a<tm1.1Sral>/Tnfrsf11a<tm1.1Sral> PMID:33724536
- Socs2 (suppressor of cytokine signaling 2): Socs2<tm1Vem>/Socs2<tm1Vem> PMID:18803233
- Csf1 (colony stimulating factor 1 (macrophage)): Csf1<tm1.2Sabw>/Csf1<tm1.2Sabw> PMID:21958845
- Cemip (cell migration inducing protein, hyaluronan binding): Cemip<tm1.1Okda>/Cemip<tm1.1Okda> PMID:28284715
- Spry2 (sprouty RTK signaling antagonist 2): Spry2<tm1.1Mrt>/Spry2<tm1.1Mrt> PMID:34423857
- Nfix (nuclear factor I/X): Nfix<tm1Aes>/Nfix<tm1Aes> PMID:17353270
- Ctsk (cathepsin K): Ctsk<tm1Psa>/Ctsk<tm1Psa> PMID:9811821
- Cyp27b1 (cytochrome P450, family 27, subfamily b, polypeptide 1): Cyp27b1<tm1Star>/Cyp27b1<tm1Star> PMID:11416036
- Chad (chondroadherin): Chad<tm1Gast>/Chad<tm1Gast> PMID:23755099
- Vdr (vitamin D (1,25-dihydroxyvitamin D3) receptor): Vdr<tm1Ska>/Vdr<tm1Ska> PMID:9241280; Vdr<tm1Ska>/Vdr<tm1Ska> PMID:17959935
- Ccn2 (cellular communication network factor 2): Ccn2<tm1Kml>/Ccn2<tm1Kml> PMID:12736220
- Phex (phosphate regulating endopeptidase homolog, X-linked): Phex<m1Jrt>/Y PMID:22573557
- Fgfr3 (fibroblast growth factor receptor 3): Fgfr3<tm1Cxd>/Fgfr3<tm1Cxd> PMID:9887329; Fgfr3<tm1Dor>/Fgfr3<tm1Dor> PMID:8630492; Fgfr3<tm1Wei>/Fgfr3<tm1Wei> PMID:10200283; 1 more
- Arsb (arylsulfatase B): Arsb<tm1Cptr>/Arsb<tm1Cptr> PMID:8710849
- Spin4 (spindlin family, member 4): Spin4<em1Jbn>/Y PMID:36927955; Spin4<em2Jbn>/Y PMID:36927955
- Col2a1 (collagen, type II, alpha 1): Col2a1<tm1Prc>/Col2a1<tm1Prc> PMID:12814946
- Fgf21 (fibroblast growth factor 21): Fgf21<tm1Fdl>/Fgf21<tm1Fdl> PMID:22374976
- Tmem53 (transmembrane protein 53): Tmem53<em1Ikeg>/Tmem53<em1Ikeg> PMID:33824347
- Fgf18 (fibroblast growth factor 18): Fgf18<tm1Dor>/Fgf18<tm1Dor> PMID:11937493
- Tent5a (terminal nucleotidyltransferase 5A): Tent5a<m1Mhda>/Tent5a<m1Mhda> PMID:26803617
- Sik3 (SIK family kinase 3): Sik3<tm1Htake>/Sik3<tm1Htake> PMID:22318228
- Tnfsf11 (tumor necrosis factor (ligand) superfamily, member 11): Tnfsf11<tm1Ywc>/Tnfsf11<tm1Ywc> PMID:10984520
- Mmp13 (matrix metallopeptidase 13): Mmp13<tm1Smk>/Mmp13<tm1Smk> PMID:15563592
- Acp5 (acid phosphatase 5, tartrate resistant): Acp5<tm1Ahdm>/Acp5<tm1Ahdm> PMID:8898228
- Src (src proto-oncogene, non-receptor tyrosine kinase): Src<tm1Sor>/Src<tm1Sor> PMID:1997203
